Organism: Rattus norvegicus
Source: Gene Ontology annotations
Aspect: molecular function
Evidence codes: IBA biological aspect of ancestor; IDA direct assay; IEA electronic annotation; ISO sequence orthology; ISS sequence or structural similarity

Genes annotated directly (8):
- Dhcr24 (24-dehydrocholesterol reductase): enables, ISS; IEA; ISO
- Maml1 (mastermind-like transcriptional coactivator 1): enables, IEA; ISO
- RT1-Ha (RT1 class II, locus Ha): enables, IBA; IEA; ISO
- Slc7a5 (solute carrier family 7 member 5): enables, ISS
- Slc7a8 (solute carrier family 7 member 8): enables, ISS
- Slc7a9 (solute carrier family 7 member 9): enables, ISS
- Tap1 (transporter 1, ATP binding cassette subfamily B member): contributes to, IDA PMID:10508608 | enables, ISO
- Tap2 (transporter 2, ATP binding cassette subfamily B member): contributes to, IDA PMID:10508608 | enables, ISO

Genes annotated directly: enables, ISO (5):
- RT1-M3-1 (RT1 class Ib, locus M3, gene 1)
- RT1-CE5 (RT1 class I, locus CE5)
- RT1-Da (RT1 class II, locus Da)
- Tapbp (TAP binding protein)
- RT1-CE16 (RT1 class I, locus CE16)

Genes annotated directly: enables, IBA (21):
AABR07017733.1, AABR07017770.2, AABR07017838.1, AABR07017874.1, B2m, ENSRNOG00000065367, ENSRNOG00000066538, ENSRNOG00000066599, ENSRNOG00000066720, ENSRNOG00000068772, ENSRNOG00000069768, ENSRNOG00000069821, ENSRNOG00000070979, H2-m10.6l, LOC134482030, RT1-A, RT1-B, RT1-M1-5, RT1-M2, RT1-M6-2, Trav19

Genes annotated directly: enables, IBA; ISO (4):
RT1-A2, RT1-Ba, RT1-Bb, RT1-Db1

Shown not to apply (2):
- Hfe (homeostatic iron regulator): enables, ISO
- Fcgrt (Fc gamma receptor and transporter): enables, IDA PMID:9546397

GO term: peptide antigen binding
Binding to an antigen peptide.
Identifier: GO:0042605
Parent terms: is a antigen binding; is a peptide binding
